SPT23 (Spt23p)
Saccharomyces cerevisiae, TFLink, small- and large-scale evidence

Targets (1516):
AAC1, AAD14, AAD16, AAH1, AAR2, ACA1, ACC1, ACF2, ACH1, ACS1, ACT1, ADD37, ADE1, ADE13, ADE17, ADE3, ADE4, ADE5, ADH1, ADH3, ADI1, ADY4, AFG2, AFR1, AFT2,
AGP1, AHA1, AHC1, AHP1, AIF1, AIM17, AIM3, AIM9, AKL1, AKR2, ALD2, ALD3, ALD4, ALD5, ALD6, ALG13, ALG14, AMN1, AMS1, APA1, APA2, APC2, APE1, API2, APM2,
APN1, APP1, APS1, AQR1, AQY2, ARA2, ARB1, ARC18, ARE2, ARF2, ARG1, ARG4, ARI1, ARK1, ARL3, ARN1, ARN2, ARO10, ASC1, ASE1, ASF1, ASG7, ASH1, ATF1, ATF2,
ATG1, ATG10, ATG13, ATG15, ATG17, ATG18, ATG19, ATG20, ATG21, ATG23, ATG29, ATG3, ATG31, ATG32, ATG39, ATG4, ATG40, ATG5, ATG7, ATG8, ATH1, ATO2, ATO3, ATP22, ATP5,
AVT3, AVT4, AYR1, AZF1, AZR1, BAG7, BAP2, BAR1, BAS1, BAT1, BBC1, BCY1, BDF1, BDF2, BDH2, BER1, BET3, BET4, BFR1, BIO5, BIT61, BLS1, BMH1, BMH2, BMT5,
BNA2, BNI1, BNR1, BOP2, BOP3, BPH1, BRE1, BRE2, BRP1, BRR2, BRR6, BSD2, BST1, BTN2, BUD19, BUD22, BUD26, BUD28, BUD4, BUD7, BUL1, BXI1, CAD1, CAF4, CAF40,
CAK1, CAM1, CAR1, CAX4, CBC2, CBF5, CBK1, CBP4, CCP1, CCT6, CCT7, CCW12, CCW22, CDC1, CDC19, CDC21, CDC33, CDC48, CDC55, CDC6, CDC60, CFT2, CHA1, CHD1, CHL4,
CHO2, CHS1, CIC1, CIK1, CIS3, CIT1, CIT2, CLB1, CLB2, CLB6, CLD1, CLF1, CLG1, CLN2, CLN3, CMK1, CMK2, CMP2, CNL1, COA6, COG6, COQ1, COQ6, COS1, COS10,
COS111, COS2, COS3, COS4, COS5, COS6, COS7, COS8, COX18, COX6, COY1, CPA1, CPR6, CRC1, CRF1, CRG1, CRH1, CRN1, CRP1, CRR1, CRT10, CSE2, CSE4, CSM3, CSN9,
CSR2, CST26, CST6, CTF19, CTL1, CTR1, CTR2, CTR3, CTS1, CTT1, CUE4, CUL3, CUP2, CUP9, CUR1, CWC23, CWP1, CWP2, CYB2, CYC2, CYS4, DAD2, DAL1, DAL3, DAL4,
DAL5, DAL7, DAL80, DAM1, DAN4, DAS1, DBF4, DBP1, DBP10, DBP2, DBP7, DBP9, DCD1, DCP1, DCP2, DCS1, DCS2, DCW1, DDI1, DDR2, DDR48, DED1, DFG5, DFM1, DFR1,
DGA1, DIA1, DIA2, DIA3, DIM1, DIP2, DIP5, DLD1, DLD3, DMA1, DNF3, DNL4, DNM1, DOA1, DOA4, DOG1, DOG2, DOM34, DOT6, DPL1, DPS1, DRE2, DSE1, DSE2, DSE4,
DSK2, DSS1, DST1, DUR3, DUS3, DYN1, DYN2, EBS1, ECL1, ECM1, ECM22, ECM23, ECM27, ECM30, ECM32, ECM33, ECM38, ECM4, ECM8, ECM9, EDC2, EFB1, EFG1, EFM3, EFM5,
EFT1, EGD1, EGD2, EGT2, ELM1, ELO1, ELO2, ELO3, ELP3, ELP4, EMP46, ENA1, ENA5, ENB1, ENO1, ENO2, ENT1, ENT3, ERB1, ERD1, ERG1, ERG10, ERG11, ERG26, ERG3,
ERG5, ERJ5, ERO1, ERV14, ESC1, ESF1, ESS1, EXG1, FAA1, FAA3, FAA4, FAR3, FAS1, FBA1, FBP26, FCY2, FCY21, FES1, FET3, FET4, FET5, FHL1, FHN1, FIG1, FIT2,
FIT3, FKS1, FLC1, FLC2, FLO1, FLX1, FMP16, FMP32, FMP40, FMP46, FOL2, FOX2, FPK1, FPS1, FRA1, FRE1, FRE5, FRE6, FRE7, FRE8, FSF1, FTR1, FUI1, FUM1, FUN19,
FUR1, FYV1, FYV10, FYV12, FZF1, GAC1, GAL3, GAL7, GAR1, GAT1, GAT2, GCN4, GCR1, GCY1, GDB1, GDH1, GDH2, GDI1, GDS1, GEA2, GEX2, GFA1, GFD1, GGA1, GID7,
GIP2, GIP4, GIS3, GLC7, GLC8, GLK1, GLN1, GLN4, GLO4, GLY1, GMH1, GNA1, GND1, GND2, GNP1, GNT1, GPA2, GPB1, GPD1, GPD2, GPI13, GPI15, GPM1, GPP1, GPP2,
GPT2, GPX2, GRE1, GRE2, GRE3, GRX1, GRX6, GRX7, GSC2, GSH1, GSM1, GSY1, GTO3, GTT1, GUA1, GUP1, GUS1, GUT2, GWT1, GYP7, HAC1, HAL5, HAP1, HAS1, HBT1,
HCM1, HDA2, HEF3, HEL1, HEL2, HEM1, HER1, HES1, HFA1, HFD1, HHF1, HHO1, HHT1, HIR1, HIS1, HIT1, HMG1, HMG2, HMLALPHA1, HMLALPHA2, HMRA1, HMRA2, HMS1, HMS2, HMT1,
HMX1, HNM1, HNT1, HO, HOF1, HOG1, HOP1, HOR7, HOT13, HPT1, HRD1, HRK1, HRR25, HSC82, HSF1, HSH49, HSP150, HSP26, HSP30, HSP31, HSP42, HSP78, HSP82, HSV2, HTA1,
HTA2, HTB1, HTB2, HTD2, HTZ1, HUA1, HUL4, HUR1, HXK2, HXT1, HXT10, HXT11, HXT12, HXT14, HXT15, HXT16, HXT5, HXT9, HYP2, ICT1, IDH1, IDH2, IDP2, IES1, IES4,
IFH1, IGD1, IGO1, IKS1, ILS1, ILV2, ILV3, ILV5, IMD1, IMD2, IMD3, IMD4, IME1, IME4, IMG1, IML2, INO1, INO80, INP53, IOC2, IPP1, IPT1, IRC13, IRC15, IRC21,
IRC4, IRC5, IRC7, IRS4, ISC10, ISU1, ISU2, IZH1, IZH2, IZH3, IZH4, JEM1, JHD2, JIP3, JSN1, KAP95, KAR1, KAR2, KDX1, KES1, KIC1, KIN1, KKQ8, KRE1, KRE2,
KRS1, KSP1, KTR2, LAC1, LAM1, LAM5, LAP2, LCB5, LCL1, LCP5, LDB18, LDB19, LDB7, LDH1, LDS2, LEE1, LEM3, LEU1, LEU5, LIA1, LIN1, LOC1, LOH1, LOT5, LPP1,
LSB1, LSB6, LSM2, LST8, LYS1, LYS2, MAC1, MAD1, MAE1, MAK3, MAK32, MAK5, MAL13, MAL33, MAM3, MATALPHA1, MATALPHA2, MBF1, MCA1, MCD4, MCH5, MCK1, MCM3, MDH2, MDJ1,
MEF1, MEP1, MEP2, MEP3, MER1, MES1, MET14, MET2, MET28, MET30, MET32, MEU1, MF(ALPHA)1, MF(ALPHA)2, MFA2, MGA2, MGR1, MHP1, MIH1, MIP6, MIT1, MIX17, MLF3, MLH3, MLP1,
MMF1, MMM1, MMR1, MMS2, MMT2, MNN4, MNR2, MNT4, MOD5, MOG1, MOH1, MPD1, MPH1, MPM1, MPP10, MPT5, MRH1, MRN1, MRP1, MRP8, MRPL1, MRPL22, MRPL24, MRPL44, MRPS9,
MRT4, MRX12, MRX9, MSB2, MSB4, MSC1, MSC3, MSN2, MSO1, MSP1, MSS1, MSS116, MTC4, MTC7, MTD1, MUD2, MUK1, MUM3, MUP1, MYO2, NAB3, NAB6, NAM8, NAN1, NAR1,
NCA3, NCE102, NCE103, NCP1, NCR1, NCS6, NDI1, NDT80, NET1, NEW1, NGL3, NGR1, NIC96, NIP1, NIS1, NKP1, NMA2, NOC2, NOG1, NOG2, NOP16, NOP53, NOP56, NOP58, NOP7,
NOT3, NPL6, NQM1, NRD1, NRG1, NRP1, NSG2, NSR1, NST1, NTH1, NUP100, NUP192, NUT1, OAC1, OAF1, OAR1, OAZ1, OKP1, OLE1, OM45, OPI10, OPI3, OPY1, OPY2, ORC1,
ORC3, ORM1, ORM2, OSH2, OSM1, OSW2, OYE2, PAB1, PAM1, PAP2, PAR32, PAT1, PAU1, PAU16, PAU18, PAU23, PAU4, PBA1, PBI2, PBS2, PCA1, PCL1, PCL5, PDB1, PDC1,
PDC5, PDE1, PDE2, PDI1, PDR12, PDR15, PDR16, PDR3, PDR5, PEP12, PEP5, PEP8, PET112, PET20, PET309, PET8, PEX10, PEX21, PEX27, PEX28, PEX29, PEX6, PFK1, PFK2, PFK26,
PGI1, PGK1, PGM2, PHD1, PHM7, PHM8, PHO3, PHO4, PHO84, PHO85, PHO86, PHO87, PHO89, PIB1, PIG2, PIN3, PIP2, PIR1, PIR3, PKH1, PKH2, PKP1, PLB1, PLB2, PLB3,
PMA1, PMA2, PMC1, PMD1, PMP1, PMP2, PMT4, PNC1, PNO1, POP6, POP8, POX1, PPM1, PPQ1, PPR1, PPZ1, PPZ2, PRB1, PRE10, PRE5, PRE9, PRM10, PRM4, PRM5, PRM7,
PRM8, PRP21, PRP40, PRP42, PRP45, PRP5, PRP8, PRR2, PRS1, PRT1, PRY2, PSA1, PSE1, PSK1, PSP1, PST1, PTK1, PTP2, PUG1, PUN1, PUP1, PUP2, PUS1, PUS9, PUT1,
PUT2, PXA2, PXR1, PYK2, QCR6, QCR9, QDR2, QDR3, RAD17, RAD33, RAD61, RAD7, RAM2, RAP1, RAS2, RAX2, RBA50, RCF2, RCK2, RCN1, RCN2, RCR1, RCY1, REA1, RER1,
RET3, REX3, RFS1, RFU1, RFX1, RGA2, RGC1, RGM1, RGS2, RHO1, RHO4, RIB1, RIB4, RIF1, RIF2, RIM101, RIM11, RIM21, RIM4, RIM8, RIX1, RLM1, RLP7, RMD5, RNH1,
RNH203, RNR1, RNR2, RNR3, RNY1, ROD1, ROG1, ROG3, ROM2, ROT1, ROT2, ROY1, RPA12, RPA135, RPA14, RPA43, RPB10, RPB11, RPB2, RPE1, RPF2, RPH1, RPI1, RPL10, RPL11A,
RPL11B, RPL12A, RPL12B, RPL13A, RPL13B, RPL14A, RPL14B, RPL15A, RPL15B, RPL16A, RPL16B, RPL17A, RPL17B, RPL18A, RPL18B, RPL19A, RPL19B, RPL1A, RPL1B, RPL20A, RPL20B, RPL21A, RPL21B, RPL22A, RPL22B,
RPL23A, RPL23B, RPL24A, RPL24B, RPL25, RPL26A, RPL26B, RPL27A, RPL27B, RPL28, RPL2A, RPL2B, RPL3, RPL30, RPL31A, RPL31B, RPL32, RPL33A, RPL33B, RPL34A, RPL34B, RPL35A, RPL35B, RPL36A, RPL37A,
RPL37B, RPL38, RPL39, RPL40A, RPL41A, RPL42A, RPL42B, RPL43A, RPL4A, RPL4B, RPL5, RPL6A, RPL6B, RPL7A, RPL7B, RPL8A, RPL8B, RPL9A, RPL9B, RPN10, RPN2, RPN4, RPN5, RPN7, RPP0,
RPP1A, RPP1B, RPP2A, RPP2B, RPS0A, RPS0B, RPS10A, RPS10B, RPS11A, RPS11B, RPS12, RPS13, RPS14B, RPS15, RPS16A, RPS16B, RPS17A, RPS17B, RPS18A, RPS18B, RPS19B, RPS1A, RPS1B, RPS2, RPS20,
RPS21A, RPS21B, RPS22A, RPS22B, RPS23A, RPS23B, RPS24A, RPS24B, RPS25A, RPS25B, RPS26A, RPS26B, RPS27A, RPS27B, RPS28A, RPS28B, RPS29A, RPS29B, RPS3, RPS30B, RPS31, RPS4A, RPS4B, RPS5, RPS6A,
RPS6B, RPS7A, RPS7B, RPS8A, RPS8B, RPS9A, RPS9B, RRD1, RRP12, RRP14, RRP43, RRP5, RRP6, RRT1, RRT8, RSC1, RSC30, RSC58, RSM10, RSM19, RSM22, RSM7, RTA1, RTC3, RTK1,
RTN1, RTN2, RTS1, RTS3, RTT101, RTT107, RUP1, RVS161, SAC7, SAF1, SAG1, SAH1, SAM3, SAP155, SAP185, SAS2, SAS3, SBH2, SBP1, SCD5, SCM3, SCP1, SCS3, SCT1, SCW11,
SCW4, SDH1, SDH5, SDH8, SDL1, SDP1, SDS22, SDS23, SDS24, SEA4, SEC14, SEC24, SEC59, SEC62, SED1, SEN1, SER3, SET3, SET6, SFB2, SFG1, SFK1, SFP1, SFT1, SGA1,
SGE1, SGS1, SHE4, SHE9, SHH3, SHM2, SHR5, SIA1, SIL1, SIM1, SIN4, SIP2, SIP5, SIR4, SIS1, SKG1, SKG6, SKS1, SLC1, SLI1, SLK19, SLT2, SLX5, SMD2, SMF3,
SML1, SMP1, SNA4, SNC2, SND2, SND3, SNO1, SNQ2, SNT1, SNU13, SNX3, SNX4, SNX41, SNZ1, SOD1, SOD2, SOK1, SOK2, SOL2, SOR1, SOR2, SPB1, SPC1, SPC2, SPG3,
SPG4, SPG5, SPI1, SPO1, SPO71, SPO75, SPP2, SPR1, SPR28, SPR3, SPR6, SPS1, SPS100, SPS19, SPS2, SPS22, SPT23, SRC1, SRD1, SRP72, SSA1, SSA3, SSA4, SSB1, SSB2,
SSC1, SSD1, SSE1, SSE2, SSO1, SSP120, SSP2, SSQ1, SSS1, SST2, SSU72, SSZ1, STB2, STB3, STD1, STE11, STE2, STE3, STE5, STE6, STF2, STH1, STI1, STM1, STO1,
STP2, STP3, STP4, STV1, SUB1, SUB2, SUI2, SUL1, SUL2, SUN4, SUR1, SUR7, SUT1, SVF1, SVL3, SVP26, SWH1, SWI1, SWP1, SYG1, SYH1, SYM1, TAD2, TAF9, TAH11,
TAL1, TAM41, TAT1, TCM62, TDA1, TDA11, TDA2, TDA4, TDH1, TDH2, TDH3, TEF1, TEF4, TES1, TFS1, TGL2, TGL5, THG1, THI11, THI12, THI13, THI20, THI21, THI4, THI5,
TIF1, TIF3, TIF5, TIM23, TIP1, TIP20, TIP41, TIS11, TKL1, TLD1, TLG2, TMA10, TMA17, TMA19, TMA22, TMA23, TMC1, TOP1, TOP2, TOR1, TOS3, TOS8, TPA1, TPI1, TPK1,
TPK2, TPO2, TPO3, TPO4, TPO5, TPS1, TPS2, TRM2, TRM3, TRM5, TRM8, TRM82, TRP1, TRR2, TRS65, TRX1, TRX2, TRX3, TSA1, TSA2, TSL1, TTI2, TUB2, TUF1, TVP23,
TWF1, TY1A-A, TY1A-BL, TY1A-BR, TY1A-JR1, TY1A-JR2, TY1A-ML2, TY1A-MR1, TY1A-MR2, TY1B-BL, TY1B-BR, TY1B-DR3, TY1B-ER2, TY1B-H, TY1B-JR1, TY1B-JR2, TY1B-ML1, TY1B-ML2, TY1B-MR1, TY1B-MR2, TY3B-I, TYE7, TYR1, TYS1, UBA2,
UBC5, UBC8, UBI4, UBP5, UBR1, UBR2, UBX6, UFD2, UFO1, UGA1, UGX2, ULI1, ULP1, ULP2, UPC2, UPS2, URA1, URA3, URA4, URA5, URA7, URH1, URK1, USA1, USV1,
UTP15, UTP20, UTP30, UTP5, UTP6, UTP8, UTP9, UTR2, UTR5, VBA5, VHC1, VHR1, VHR2, VHS2, VHS3, VID22, VID24, VID28, VIP1, VMA5, VMA9, VPH1, VPS1, VPS13, VPS17,
VPS27, VPS3, VPS35, VPS36, VPS45, VPS52, VPS60, VPS62, VPS72, VPS74, VPS8, VRG4, VRP1, VTC1, VTC3, WTM1, WTM2, XBP1, YAK1, YAP1, YAP1801, YAP6, YBT1, YCF1, YDJ1,
YEA6, YEF1, YEF3, YEH2, YET1, YET2, YET3, YGP1, YHB1, YIP3, YJU3, YKE4, YLF2, YPC1, YPK1, YPK2, YPK9, YPP1, YPS1, YPS3, YPS6, YPS7, YPT1, YPT10, YPT32,
YPT53, YPT7, YRA1, YRF1-1, YRM1, YSC84, YSY6, YTM1, YTP1, YVC1, ZAP1, ZEO1, ZIM17, ZPS1, ZRT1, ZWF1
